positive regulation of lamellipodium assembly (GO:0010592)
Rattus norvegicus, miEAA, GO Annotations indirect mature

microRNAs (2):
rno-miR-1-3p, rno-miR-124-3p
